# Cardiac autonomic neuropathy

Organism: Homo sapiens
Source: DisGeNET, all sources
Class: Disease or Syndrome

Score below 0.1, mostly text-mined (11):
ALB, CD34, DNMT1, GPX4, HP, P2RX3, PTH, TTR, PROM1, FGF21, OR10A4

UMLS: C1740787
